Gene set: PMC10854699__F2
Species: Homo sapiens
Database: Harmonizome dataset PFOCR Pathway Figure Associations 2024
Description: Cachexia-related pathways in skeletal muscle: The mTOR (mechanistic Target of Rapamycin) signaling pathway, which is initiated by activated Akt and inhibits the phosphorylation of FoxO, facilitates the process of protein synthesis (Pathway Figure Optical Character Recognition, )
Study: PMC10854699
Link: https://pfocr.wikipathways.org/figures/PMC10854699__F2.html
Set type: pathway
Association: protein-pathway associations extracted from figures in published literature
Measurement: association by literature curation

Genes (8):
IGF1, IGF1R, IRS1, MSTN, MTOR, SMAD2, SMAD3, TNF
